# ZNF117 (zinc finger protein 117)

Organism: Homo sapiens
Source: ChEA3 tissue library, urinary
Content: genes co-expressed with the factor in samples of this tissue

Co-expressed genes (300):
ERV3-1, AMELY, HIGD1AP6, TUBBP9, SPG7, NDUFA5P10, RP11-44N17.2, GS1-165B14.2, ZNF737, MAP1LC3BP1, MTND3P1, RP11-629O1.3, ELL2P3, RNF19A, PTK2, RP11-22C11.1, ABRA, SYF2P2, RP11-399K21.5, OXR1, EPS8L3, B3GALNT1, SNX31, ZHX1, SPATA31G1,
CRIPTOP5, RB1CC1, RPS15AP34, AL022344.2, RP11-601H16.1, SLC24A2, RP11-380I10.2, NIPAL2, CCSER1, LNPEP, KARS1P1, CD200R1L, RPS27P1, BNIP3P24, GTF2I, RWDD4P1, RP11-75L1.6, UBE2FP2, OFCC1, FRG1KP, AC073264.6, CAST, AC007253.1, BRWD1P3, RP5-1049G16.4,
COX6CP18, HECTD2, AC007000.10, NME1P1, AP004289.1, AC004980.10, ARFGEF1, KB-1562D12.3, SORL1, FCF1P9, AC003682.17, SLC68A2P, AHR, GSTM3, RP1-315G1.1, RP11-420A21.1, UGT1A13P, RP11-16O13.1, GKN1, CD46, AC098592.7, RP11-995C19.2, RP11-618K16.4, RP11-351O1.4, ANKRD50,
GLRX3P2, BNIP3P40, VPS13B, RP11-373N22.4, NDUFS5P1, PCMTD1, MARK2P4, RP11-473O4.1, CENPUP2, ANKRD46, CTB-78O21.1, SNX14, RP11-354B3.1, AP004289.2, DDX18P5, RP11-626I20.1, AC083875.2, GAPDHP62, RP11-798G7.4, AP000769.1, RP11-731D1.3, IFNE, IKZF2, ZNF655, AC091492.2,
RBMX2P4, BNIP3P8, RP1-95L4.2, CROT, AC013262.1, ZNF680, COX6CP14, RP11-307I2.1, CABP5, LYPLA1, AC002543.2, SAMD12, RP11-507K12.1, ZDHHC21, SPDYE8, ZNF252P, RPL39P26, DGKH, RP11-22B10.3, CYP19A1, PCNAP1, CTAGE6, NCOA2, PPIAP10, ABHD2,
RP1-37M3.8, TFF1, TMEM154, CPNE3, BTBD16, RP11-380I10.3, SLC26A5, RP11-231N9.1, RP11-629O1.4, AC005154.8, GPR22, BNIP3P11, RP11-241J12.1, ARL4AP1, SLC38A2, AVL9, RP11-474D14.2, OR2AO1P, PMS2P6, AC100821.1, ERICH6B, RP11-44F21.4, OR5P2, UBE2W, TRIM66,
ACSBG1, ELAPOR2, ZNF440, AKAP9, SNX13, OMG, ICA1, TMEM168, ADAD1P2, BOLL, GS1-124K5.2, BRAF, ADAM10, AC006978.6, PHF20L1, RP11-809H16.3, ATP8B1, SPDYE16, RGS21, RP11-123C21.2, RP11-115A14.1, SRPK2, AC013410.2, KMT2C, GAREM1,
VCPIP1, ZKSCAN1, UBN2, RP11-629O19.1, BNIP3P25, OR7A19P, ACOXL, ZNF662, OR5P3, MINDY2, CCDC83, RP11-30L15.4, ZNF107, SPAG1, RBMS1, NFAT5, SCAF11, RP11-533K9.3, CYP4A43P, CTD-2062A1.2, RP11-274B21.1, BAZ2B, AC013410.1, AC091069.1, ZNF439,
RP11-114M5.1, KRIT1, SMG1, RP11-74D7.1, UBR5, BMS1P22, SIGLEC15, ZNF623, RP11-712L6.8, ZNF33B, ZDHHC13, AC004893.10, PAICSP6, RPL9P30, TMC7, MKLN1, RP11-332O19.2, ST3GAL5, MCTP2, RP11-927P21.12, DMTF1, CH17-258A22.4, CTD-2146O16.1, BNIP3P42, RABGAP1L,
FSBP, DUXAP9, TRIM4, RP11-393I2.2, RELCH, RPL26P35, TP63, TP53INP1, RPL37P1, ZNF682, RP11-467J12.3, ZNF91, KTN1, TRIM13, GGNBP1, GNPTAB, UGGT2, ABCC5, TSHZ2, BNIP3P10, VWA8, PDE10A, ARHGAP32, GALNT1, POLR2J2,
C8orf44, AC006461.2, DDI2, AC243756.1, SPG11, TMEM87B, OR5P4P, NBN, PGAP1, FAM174B, RP11-160A9.3, TIGD1, ARID1B, AMMECR1LP1, SLCO6A1, POU5F2, RP11-31K23.1, SLC2A3P4, RP11-453N18.1, LY75, ZNF75BP, TRIQK, SPDYE5, ZNF708, OR5P1P,
ACER2, RP3-466I7.1, LRRN3, HTR7, AGO4, ZNF800, ZNF700, RP11-474L11.5, ZNF254, TBX3, RP11-89K10.2, RP11-124L9.1, TNNI2, SOS1, ZNF292, RP11-423E7.1, MROH3P, RP11-1070B7.1, INSYN2A, GAPDHP42, MAP3K5, SLK, RPL31P58, ZNF846, TET2
